Phenotype: larval ventral cluster group multidendritic neuron
Species: Drosophila melanogaster
Database: FlyBase phenotype annotations (phenotypic class, or the anatomical structure affected)
Description: Any multidendritic neuron (FBbt:00005209) that has its soma located in some larval ventral sensory cluster group (FBbt:00007295).
Identifier: FBbt:00002054
Parent terms: is a larval multidendritic neuron
Child terms with annotated genes: larval ventral multidendritic neuron vdaA (2); larval ventral multidendritic neuron vdaB (5); larval ventral multidendritic neuron vdaC (1); larval ventral multidendritic neuron vdaD (1); larval abdominal ventral cluster group multidendritic neuron (9)

Genes whose perturbation gives this phenotype (1):
- G9a (G9a): G9a<DD2> PMID:21245904; G9a<DD1> PMID:21245904

Further genes annotated to more specific terms (12):
sli ab rictor insc Iswi p120ctn Sin1 hh ena mora pdm3 Trim9
